Organism: Homo sapiens
Source: Harmonizome dataset GeneRIF Biological Term Annotations
Set type: biological term
Association: gene-biological term associations from literature-supported statements describing functions of genes
Measurement: association by literature curation

Genes (286):
FCAR PANX1 PTPN23 PTPN21 TLR2 LIMK1 CFTR RAB4A RHO FGF7 SRC AAGAB APPL1 BECN1 NPC1 TRPM7 USP10 CLEC4D SH3GL2 CD14 PAFAH1B1 CD1A PIK3R2 F2R RAB8A
RFFL CCR5 RAB7A DYNC1LI1 PSAP STAT3 ANXA8 OCRL SGK1 GRK5 FOLH1 VPS26A UBR1 APOA1 OPRD1 RACK1 LDLRAP1 VIM ACAP1 FGA KCNJ4 CALCA ARAP1 NEDD8 ARHGDIA
PRKCD CD28 HARS1 SH3BP2 TFRC KCNE1 ATG14 PICALM JAK2 EDNRA CSF1R FNBP1L OLR1 STARD3NL AAK1 RAC1 RIN3 CST7 APBA3 DYNC1LI2 IL2 KCNH2 HOOK1 HDAC6 RECK
EHD2 CDC42 TAX1BP3 TGM2 MYOF ARRB1 MARCHF1 OSBPL1A TSG101 PIP5K1C DAB2 FCHO2 IL6 STAB1 ASGR1 TERF2IP MESD NR1H3 CLN3 LRP2 EHD1 HFE IGF2R LY96 CUBN
EHD3 EGFR TRIP10 AMPH SNX1 KLRD1 NPC2 HIP1R GALR1 WASL SNX33 SLC9A3 SERPINB2 SNAPIN RAB35 RHEB ADRA1A CD22 RNF115 AP2M1 ADRB2 RAB11FIP1 CD36 CTNNB1 RELN
COMMD1 ANXA5 ERBB2 MAP1A PHETA2 SH3KBP1 LDLR ARHGAP26 PRKCA HGS ASAP1 CALCR AKAP10 EGF EPOR GMFG APBA2 FGFR2 SH3GL3 AGTR1 SNCA FLT1 GRB10 EEA1 CD1D
APP ITSN2 CTNND1 ANTXR1 PMEL BIN1 DYNLL1 MMP14 WAS TNFAIP3 STARD3 ROCK1 STARD4 DRD3 ARL13B IKBKG TF ADRB1 FAS DNM3 BACE1 PTH1R FCHO1 ANKFY1 RAB5B
EFNB1 FN1 PIK3CD SREBF1 RAB31 FNBP1 RHOB IGFBP3 APBA1 KCNQ1 CBL RAB22A ADD1 CSF3 SNAP91 LMBR1L RIN1 STAB2 LMTK2 SNX15 SLC6A3 MRC1 PIK3R1 RTN1 ITSN1
RAB5A DENND6A RAB13 MYO6 RAB11A GGA1 NUMB SERPINE1 MICALL1 PHETA1 CALM1 VAMP2 SYK NODAL PI4K2A ABCB11 DPYSL2 MRC2 SNX9 SFTPC TLR4 IFNAR1 ATXN2 RAB14 TP53
MAP1LC3A DBNL SORL1 WASHC1 STX8 VAC14 EHD4 MCOLN1 PLA2G4E UBASH3A DTX3 C1GALT1 TLR3 TIAM1 VAMP3 ABCA1 DNM1 OPTN AP1AR SELP CD63 NEDD4 CD82 CLCN2 EPN1
CLTC PVR SIGLEC1 TGFBR2 MSR1 MET SDC1 IFITM3 GABBR1 SAG P2RY1 FLNA TTPA SNAP29 CDH13 PACS1 CAV1 LEPR KCNN4 CHMP2B LRP1 PDCD6IP THPO SCARB1 RUBCN
FLOT1 ARF6 FIG4 DCN PIKFYVE KDR KCNMB4 NECTIN1 PLK1 SLC2A8 ANPEP

Gene list: endocytic
